Eye-limbal Stem Cell
Homo sapiens, Enrichr library Tabula Sapiens

Set type: marker genes of a cell type
Resource: https://tabula-sapiens-portal.ds.czbiohub.org/

Genes (100):
- ACTG1 (actin gamma 1)
- ADIRF (adipogenesis regulatory factor)
- ALDH3A1 (aldehyde dehydrogenase 3 family member A1)
- ANXA1 (annexin A1)
- ANXA2 (annexin A2)
- AQP3 (aquaporin 3 (Gill blood group))
- B2M (beta-2-microglobulin)
- CLU (clusterin)
- CST3 (cystatin C)
- CXCL14 (C-X-C motif chemokine ligand 14)
- DST (dystonin)
- EEF1A1 (eukaryotic translation elongation factor 1 alpha 1)
- EIF1 (eukaryotic translation initiation factor 1)
- ENO1 (enolase 1)
- FABP5 (fatty acid binding protein 5)
- FOS (Fos proto-oncogene, AP-1 transcription factor subunit)
- FOSB (FosB proto-oncogene, AP-1 transcription factor subunit)
- FTH1 (ferritin heavy chain 1)
- GAPDH (glyceraldehyde-3-phosphate dehydrogenase)
- GSTP1 (glutathione S-transferase pi 1)
- H3-3B (H3.3 histone B)
- HSPB1 (heat shock protein family B (small) member 1)
- ITM2B (integral membrane protein 2B)
- JUN (Jun proto-oncogene, AP-1 transcription factor subunit)
- JUND (JunD proto-oncogene, AP-1 transcription factor subunit)
- KRT12 (keratin 12)
- KRT14 (keratin 14)
- KRT15 (keratin 15)
- KRT19 (keratin 19)
- KRT5 (keratin 5)
- MT-ATP6 (mitochondrially encoded ATP synthase 6)
- MT-CO1 (mitochondrially encoded cytochrome c oxidase I)
- MT-CO2 (mitochondrially encoded cytochrome c oxidase II)
- MT-CO3 (mitochondrially encoded cytochrome c oxidase III)
- MT-CYB (mitochondrially encoded cytochrome b)
- MT-ND1 (mitochondrially encoded NADH dehydrogenase 1)
- MT-ND3 (mitochondrially encoded NADH dehydrogenase 3)
- MT-ND4 (mitochondrially encoded NADH dehydrogenase 4)
- MT-ND5 (mitochondrially encoded NADH dehydrogenase 5)
- MT1X (metallothionein 1X)
- PERP (p53 apoptosis effector related to PMP22)
- PTMA (prothymosin alpha)
- RPL10A (ribosomal protein L10a)
- RPL11 (ribosomal protein L11)
- RPL12 (ribosomal protein L12)
- RPL13A (ribosomal protein L13a)
- RPL15 (ribosomal protein L15)
- RPL18 (ribosomal protein L18)
- RPL18A (ribosomal protein L18a)
- RPL19 (ribosomal protein L19)
- RPL21 (ribosomal protein L21)
- RPL27A (ribosomal protein L27a)
- RPL28 (ribosomal protein L28)
- RPL29 (ribosomal protein L29)
- RPL3 (ribosomal protein L3)
- RPL30 (ribosomal protein L30)
- RPL32 (ribosomal protein L32)
- RPL34 (ribosomal protein L34)
- RPL35 (ribosomal protein L35)
- RPL35A (ribosomal protein L35a)
- RPL36 (ribosomal protein L36)
- RPL37 (ribosomal protein L37)
- RPL37A (ribosomal protein L37a)
- RPL39 (ribosomal protein L39)
- RPL41 (ribosomal protein L41)
- RPL7A (ribosomal protein L7a)
- RPL8 (ribosomal protein L8)
- RPL9 (ribosomal protein L9)
- RPLP1 (ribosomal protein lateral stalk subunit P1)
- RPLP2 (ribosomal protein lateral stalk subunit P2)
- RPS11 (ribosomal protein S11)
- RPS13 (ribosomal protein S13)
- RPS14 (ribosomal protein S14)
- RPS15 (ribosomal protein S15)
- RPS15A (ribosomal protein S15a)
- RPS16 (ribosomal protein S16)
- RPS18 (ribosomal protein S18)
- RPS19 (ribosomal protein S19)
- RPS2 (ribosomal protein S2)
- RPS21 (ribosomal protein S21)
- RPS23 (ribosomal protein S23)
- RPS24 (ribosomal protein S24)
- RPS27 (ribosomal protein S27)
- RPS27A (ribosomal protein S27a)
- RPS28 (ribosomal protein S28)
- RPS29 (ribosomal protein S29)
- RPS3 (ribosomal protein S3)
- RPS4X (ribosomal protein S4 X-linked)
- RPS6 (ribosomal protein S6)
- RPS8 (ribosomal protein S8)
- RPS9 (ribosomal protein S9)
- S100A11 (S100 calcium binding protein A11)
- S100A2 (S100 calcium binding protein A2)
- S100A4 (S100 calcium binding protein A4)
- S100A6 (S100 calcium binding protein A6)
- TACSTD2 (tumor associated calcium signal transducer 2)
- TMSB4X (thymosin beta 4 X-linked)
- TPT1 (tumor protein, translationally-controlled 1)
- ZFP36 (ZFP36 zinc finger CCCH-type)
- ZFP36L1 (ZFP36 like 1 zinc finger CCCH-type)
